Compound: L-homoserine
Species: Homo sapiens
Database: DSigDB
Evidence: text mining of abstracts

Genes named with it (2):
- ACY1 (aminoacylase 1): PMID 24657763, 23766117, 22132860, 21372094, 20080736
- CASD1 (CAS1 domain sialic acid O acetyltransferase 1): PMID 23650600, 23396912, 20086163, 24841117, 24197784
